extracellular matrix structural constituent
Drosophila melanogaster, Gene Ontology annotations

The action of a molecule that contributes to the structural integrity of the extracellular matrix.

Identifier: GO:0005201
Parent terms: is a structural molecule activity
Child terms with annotated genes: extracellular matrix structural constituent conferring tensile strength (4); extracellular matrix constituent conferring elasticity (1)
Aspect: molecular function
Evidence codes: IBA biological aspect of ancestor; IC inferred by curator; IDA direct assay; IEA electronic annotation; IMP mutant phenotype; ISM sequence model

Genes annotated directly (28):
- Mur2B (Mucin related 2B): enables, ISM PMID:18725942
- vkg (viking): enables, IC PMID:28228250; IEA
- Ppn (Papilin): enables, IMP PMID:11076767
- dpy (dumpy): enables, ISM PMID:18725942
- Muc14A (Mucin 14A): enables, ISM PMID:18725942
- Muc12Ea (Mucin 12Ea): enables, ISM PMID:18725942
- Muc96D (Mucin 96D): enables, ISM PMID:18725942
- tnc (tenectin): enables, ISM PMID:18725942
- eys (eyes shut): enables, IMP PMID:18297055; IBA
- Muc11A (Mucin 11A): enables, ISM PMID:18725942
- prc (pericardin): enables, IDA PMID:29685999
- Muc68D (Mucin 68D): enables, ISM PMID:18725942
- Ndg (Nidogen): enables, IMP PMID:30260959
- Col4a1 (Collagen type IV alpha 1): enables, IMP PMID:28653906; IEA
- Muc91C (Mucin 91C): enables, ISM PMID:18725942
- Mur11Da (Mucin related 11Da): enables, ISM PMID:18725942
- Mur18B (Mucin related 18B): enables, ISM PMID:18725942
- Muc18B (Mucin 18B): enables, ISM PMID:18725942
- LanB1 (LanB1): enables, IMP PMID:28683315
- Muc68Ca (Mucin 68Ca): enables, ISM PMID:18725942
- Mur82C (Mucin related 82C): enables, ISM PMID:18725942
- Mur29B (Mucin related 29B): enables, ISM PMID:18725942
- Muc55B (Mucin 55B): enables, ISM PMID:18725942
- Muc4B (Mucin 4B): enables, ISM PMID:18725942
- Muc68E (Mucin 68E): enables, ISM PMID:18725942
- Mur89F (Mucin related 89F): enables, ISM PMID:18725942
- Muc30E (Mucin 30E): enables, ISM PMID:18725942
- Muc26B (Mucin 26B): enables, ISM PMID:18725942

Genes annotated directly: enables, IBA (5):
- CG9297 (uncharacterized protein)
- Hml (Hemolectin)
- LanA (Laminin A)
- Tsp (Thrombospondin)
- wb (wing blister)

Further genes annotated to more specific terms (3):
- CG42342 (uncharacterized protein)
- Mp (Multiplexin)
- resilin (resilin)
